ALZHEIMER DISEASE 2
Homo sapiens, DisGeNET, all sources

UMLS: C1863051
Class: Disease or Syndrome

Score 0.3 or more (1):
- APOE (apolipoprotein E)

Score below 0.1, mostly text-mined (15):
PSEN1 SERPINA3 ACHE APOB BMP4 CHAT FN1 RPSA LRP1 KLK6 PTPRA SOX5 ADAM17 THOP1 MVP
